NCI-H2461
Homo sapiens, Harmonizome dataset Sanger Dependency Map Cancer Cell Line Proteomics

cell line derived from lung (Klijn et al., Nat. Biotechnol., 2015)

Link: https://cellmodelpassports.sanger.ac.uk/passports/SIDM00102
Set type: cell line
Association: gene-cell line associations by differential expression of genes across cell lines
Measurement: protein expression by mass spectrometry

Higher abundance (99):
HSF1 RABGEF1 TDP2 FLNC PEX1 C8orf33 LARP4 LOC105375357 ACACA PTPN11 PCYT1A EML3 MAD1L1 CAMKV LASP1 ERC2 PXN WBP2 PRDX6 PEA15 RPS4Y1 YRDC RAC1 TRAF2 BRINP2
MCM10 TPD52L2 CDK17 YTHDC1 ALPK3 GPATCH3 ZNF622 NT5DC2 SNX3 TNS3 SART3 ACBD6 MAP1A DAB2 DDX31 HGS NCOR2 GNS NUDCD3 NR2C2 SCRN1 RND3 ANLN CEP170 EEA1
UNC119B BAG3 SNU13 TPPP3 IGF2R PEX11B EXOC7 NSMCE1 ATP6V1C1 PDE4DIP HABP4 NUP214 SDCBP TXNRD1 PPTC7 YKT6 BAZ1A VAT1 DBNL EFL1 ITGB5 DYNC1LI2 TSC1 WDR27 SQSTM1
BAG6 YTHDF3 EIF6 NEDD1 SHC1 LRRK1 ADAM1A PURB SDSL HSPB8 ASB6 PLBD2 LOC105371242 PATL1 EVC2 LOC100653005 MME CLCN7 RPP38 GNE NKPD1 HIBADH TSG101 YIPF4

Lower abundance (99):
ACIN1 ADAM15 ADGRG1 AIFM1 ALDH5A1 ARPC1A BCAT1 BLNK BLOC1S3 BLOC1S4 BTAF1 BUB1B C19orf25 CBLB CDS2 CEBPZ CHST14 CLN6 COA6 CRYZL1 CTDSPL2 DHRS4 DHX15 DHX29 DHX8
DKC1 DPF2 ERH ERMP1 FAM162A FCHSD2 FMN2 GEMIN8 GHITM GNAO1 GTPBP6 HAT1 HCLS1 HNRNPC HNRNPL HNRNPR HNRNPUL2 ISLR2 LAMA5 LEO1 LLPH LOC105375028 LRRC37A5P MARCKSL1 MECP2
MFAP1 MFSD1 MGST2 MISP MVK NDUFAB1 NOL8 NPAT NUMB NUP210 PABPN1 PADI2 PAF1 PCNT PEG10 PKP3 PRCC RAB33B RCC1 RNPS1 RPUSD2 SCIN SF3B5 SIN3A SRRM1
SRSF5 SSH3 STK26 STXBP3 SVIL SVIP TBC1D22A TFIP11 THOC1 THOC7 TICRR TOP1 TRA2B TRPT1 UBE2G2 UBR7 USP11 UTP6 VKORC1L1 VPS33B WDR75 WDR82 ZMYM3 ZNF326
